# regulation of mitotic cell cycle, embryonic

Organism: Danio rerio
Source: Gene Ontology annotations
Aspect: biological process
Evidence codes: IEA electronic annotation; IMP mutant phenotype

Any process that modulates the frequency, rate or extent of replication and segregation of genetic material in the embryo.

Genes annotated directly (4):
- dync1li2 (dynein, cytoplasmic 1, light intermediate chain 2): acts upstream of or within, IMP PMID:28003657
- cdc25d (cell division cycle 25 homolog d): involved in, IEA
- cdc25b (cell division cycle 25B): acts upstream of or within, IMP PMID:19063878
- dync1li1 (dynein, cytoplasmic 1, light intermediate chain 1): acts upstream of or within, IMP PMID:28003657

Identifier: GO:0009794
Synonyms: embryonic mitotic cell cycle modulation; embryonic mitotic cell cycle regulation; modulation of embryonic mitotic cell cycle progression; regulation of embryonic mitotic cell cycle; regulation of embryonic mitotic cell cycle progression; regulation of progression through embryonic mitotic cell cycle
Parent terms: is a regulation of mitotic cell cycle
Regulates: regulates mitotic cell cycle, embryonic
